Organism: Homo sapiens
Source: ChEA3 tissue library, retina
Content: genes co-expressed with the factor in samples of this tissue

Co-expressed genes (300):
RP11-344N17.3, VN1R35P, RP11-108N13.1, RP11-420H19.3, RPL30P4, RP11-8J23.1, IGFL1P2, SKP1P3, RPL23AP2, RP11-163G10.2, HOXD8, RAB19, RPL12P40, RP11-421B23.2, GDF15, RP11-219I21.1, RP11-592N21.1, LA16C-17H1.3, RP3-417G15.1, ERFE, CDC42P1, TM4SF19, RP11-48L13.1, LURAP1L, TRIM64EP,
RP11-536C10.5, NF1P2, RP11-30K9.7, PTPRH, LCN2, IL6, NEURL3, MARK3P3, RP11-445P17.5, RP11-670E13.3, RP11-713C19.1, RP11-34P1.4, CDCP1, TRIML2, FAM25A, RICTOR, MARK2P6, AC013467.1, RPL12P14, GHSR, TRIM80P, HSPE1P26, MOCOS, CATSPERZ, RP11-429A20.2,
FLNB, RP11-50I19.1, RP11-349G13.2, KLF4, CFHR2, RP11-130N24.2, BRD2, RP11-339F13.2, PABPC1L, HOXD9, ERBB3, AC068538.2, TSPY2, RP11-87C12.2, AREG, PISD, C15orf62, PPIAP16, RBPMSLP, RAB3D, RPS26P55, RP11-403P17.5, NFKBIZ, EREG, RP1-34B20.4,
UPP1, PATL1, CT45A3, RP11-314N13.10, FAM209A, SLCO4A1, VDAC3P1, ZFP69B, RP11-739N20.3, TBC1D20, RP11-93O14.1, CTD-2372A4.1, TPT1P13, GUCA2B, AF196972.4, SLFNL1, RP11-1029F8.1, AQP7P1, MARK2P17, CXCL8, DUSP5, PSORS1C2, GMPSP1, EIF3FP1, AC104698.2,
RP11-96C23.12, RP11-191L9.5, AC093850.1, IRAK2, RPS3AP3, RP11-87N3.6, PAX8, BTF3P6, SPINT2, RP11-466H18.1, ACTR5, APOOP4, RESF1, RP11-864N7.2, SLC37A3, RP11-383B24.3, RP11-686G8.1, RP11-49I11.3, RP11-723C11.2, MAGOH3P, DUXAP8, AC016831.6, ARHGEF34P, RP11-540B6.3, RP4-803A2.2,
ARPC4-TTLL3, ASIP, ASLP1, RP11-467L13.5, NDUFB4P10, AC004159.1, GU182343.7, GPRC5D, SFTPA1, AP003385.2, ZNF702P, RP13-24G8.2, CCZ1B, SFN, TIMD4, PIP5K1A, RP11-210K20.6, CLDN1, SFTPA2, ITCH, ALB, NBEAP3, RP11-274J7.3, H2AB3, PLEK2,
ARIH2, RP11-49I11.2, PSPC1P1, RP11-51I5.1, PIP5KL1, NUGGC, DRC10, AC013444.1, FLCN, TYMP, HIGD1AP5, EIF1, KDM4A, CBS, CPSF1P1, AC005488.11, DNAJB6, ABTB2, ZNF587P1, RBP5, TCL1B, DPPA2P4, RPS20P4, TUBB8B, UGT1A9,
TLK1, RP11-487E1.2, RP1-169P22.2, EIF3KP3, CTD-2331H12.5, TNFSF18, SMG1P2, RP11-419N10.5, RP11-456N14.6, ATP6V0E1P1, WFDC5, MAP1LC3B, WNT7B, MRPL42P6, BANF1P1, RP11-206L10.2, RP11-268G12.2, HMGN1P28, HAVCR1, CTD-2396E7.7, PRKAG2, NDUFA9P1, PRSS22, ZNF235, TUBA3GP,
RP11-392A14.9, LAMB3, NDUFB10P2, DUXAP9, AL356585.1, AL356585.2, RP11-618P13.1, PDZK1IP1, BLZF2P, LAMC2, RP11-811I15.1, NFAT5, HMGN1P9, FOXJ3, RP11-404K5.3, RP11-1029M24.4, TBX10, GPBP1L1, RP13-492C18.2, CTD-2331H12.8, TOP1MT, NUAK2, RP11-451F14.1, HOXD11, EID3,
GAPDHP49, RP11-75A9.3, FKBP15, RGL4, GNL3L, RP11-365D23.4, FCF1P4, CTC-523E23.9, RPS6KA1, RP11-647O20.1, SEPTIN14P19, GCNT7, WDR59, GRB7, FBLIM1, RP11-1082I11.2, MTF1, IER3, SLC38A7, RPS5P2, CTPS1, DMKN, PAX2, WNT4, RPS15AP16,
ACTL11P, HELZ2, AC002075.3, HSPA5, KCMF1, SLC10A5P1, GALNS, RP11-530N7.2, B4GALNT3, CDK5RAP1, SLC16A5, SMCR8, TSPAN18, ARHGEF5, SOD1P1, RNASEH1P1, TARS1, PAQR7, ARHGEF16, MTND1P34, HORMAD1, TP53TG5, RARRES2P6, RP3-468K18.5, AIMP1P2,
AC011933.2, PIK3R1, RP11-687F6.4, RP1-308E4.1, AL109927.1, DDX27, RP11-758B24.1, FOXD2, DROSHA, NFU1P2, LOC102724560, CLDN4, HIGD1AP9, HMOX1, SACK1G, TM4SF19-DYNLT2B, CCNJP2, WDR70, DFFA, RELB, FNDC8, AC114973.1, YARS1, RPL36AP33, BAZ2A

Transcription factor: NKX2-4 (NK2 homeobox 4)
